GO term: adenylate cyclase-activating adrenergic receptor signaling pathway
Species: Caenorhabditis elegans
Database: Gene Ontology annotations
Description: An adenylate cyclase-activating G protein-coupled receptor signaling pathway initiated by a ligand binding to an adrenergic receptor on the surface of the target cell, and ending with the regulation of a downstream cellular process.
Identifier: GO:0071880
Synonyms: activation of adenylate cyclase activity by adrenergic receptor signalling pathway; adrenergic receptor, adenylate cyclase activating pathway; adrenergic receptor, adenylyl cyclase activating pathway
Parent terms: is a adenylate cyclase-activating G protein-coupled receptor signaling pathway; is a adrenergic receptor signaling pathway
Aspect: biological process
Evidence codes: IBA biological aspect of ancestor

Genes annotated directly (1):
- ser-5 (G-protein coupled receptors family 1 profile domain-containing protein): involved in, IBA
